Phenotype: vacuolar transport: abnormal
Species: Candida albicans SC5314
Database: Candida Genome Database phenotype annotations
Description: Transport of proteins into the vacuole.

Genes whose perturbation gives this phenotype (2):
- FAB1 (1-phosphatidylinositol-3-phosphate 5-kinase): null, homozygous diploid, classical genetics, decreased vacuolar acidification PMID:12117957
- VMA7 (H(+)-transporting V1 sector ATPase subunit F): null, homozygous diploid, classical genetics, decreased vacuolar acidification PMID:15870472
